Organism: Drosophila melanogaster
Source: FlyBase gene groups

Members (3):
- ABCB7 (ATP binding cassette subfamily B member 7)
- CG1824 (uncharacterized protein)
- CG3156 (uncharacterized protein)

Gene group: Abcb atp-binding cassette transporter atm subfamily - half transporters (ABCB-AHT)
Identifier: FBgg0000541
Parent terms: subgroup of Abcb atp-binding cassette transporter subfamily (ABCB)
